Organism: Homo sapiens
Source: ChEA3 tissue library, ovary
Content: genes co-expressed with the factor in samples of this tissue

Co-expressed genes (300):
RNF212B, XKR3, ZAR1L, SLC39A12, OR4N1P, RP13-177J6.4, SLAMF9, PDE8A, RALGPS2, FRA10AC1, METTL25, SNTG2, KLHDC1, OFD1P17, RP11-397J20.1, SERPINB13, SLAMF6, COLEC10, ATG2B, AASS, RP11-255B23.1, RGS6, SLC4A9, KL, CD8B2,
C11orf65, LHCGR, RP11-419M24.1, USP13, TGM4, HSD3BP2, PLCL1, DCDC2C, DAOA, EBAG9P1, OGFOD1P1, OR11H13P, OR4A11P, RPS7P12, RP11-336N8.2, UBE2L4, RP11-679I18.4, SETP7, CLEC2A, RP11-341D18.5, MIX23P5, FDPSP4, AC002075.4, RPL12P21, RP11-262M14.2,
CEP120, RPLP2P1, SFR1P1, RP11-158D2.1, AC007064.22, CTA-326K9.1, ABCA6, RPS27P29, RP1-308E4.1, TAF9BP2, AC002310.10, CICP2, AC108059.4, RP11-646E18.3, RP11-609L23.2, JRKL, ATOH7, USP32P2, FCRL4, RPL23AP80, TRMO, HNRNPA3P1, RP11-252I14.1, RP11-123N4.4, RP11-30L15.4,
RP11-393I2.2, AGAP7P, TRPC6, CBX5P1, AC093106.6, RP11-417N10.5, VN2R3P, MGAT4EP, TBX5, EXD1, PSD3, CDCA4P1, HSPE1P27, RAD1P1, SAP18P2, CCDC141, GREB1L, RP11-179A10.2, SETP1, RP11-534L20.4, RP5-849H19.2, RP11-87O11.1, TRBV5-6, RAB6C, OR2V1,
RBMXP4, KRT8P3, SLC19A4P, TCAF2P1, USP47, AC005086.2, EMBP1, NRDC, KRTAP5-4, HERC3, ABCA5, DNAJC19P8, RPS27P23, KPNA7, PRICKLE2, RPL29P12, CH17-5A7.1, SDAD1P1, SPHKAP, RP11-34P13.16, RP4-777O23.3, SUPT20H, AC087163.2, YPEL2, GSTT4,
LCORL, RP11-430C1.2, DRC7, PP2D1, GSTA10P, ACSL4, OCRL, CTD-2122P11.1, ATP11C, MYO1B, UCN2, CYP51A1P2, HSD3B2, STAP1, ANGPT1, EML5, TMEM135, TMEM120A, UNC13B, LINGO2, ZSCAN20, TRPC3, RUNX2, RP11-23E10.4, CUBN,
OR5P4P, HNRNPDLP2, LRRFIP2, WDR44, PPP4R4, CHSY3, PLB1, ELAPOR2, RP11-173G21.1, PIWIL4, ENAM, KRT17P3, RP11-6B6.3, ARHGAP42, ZIM2, RBFOX1, MIER3, TRPC1, NEK10, POTEJ, CSN1S1, LRRTM3, ALAD, GRM7, ITPR1,
FHOD3, PPARG, SUPT3H, SYCP2L, CUL4B, MROH3P, MAP3K5, HMGCR, CCDC39, UNC93B6, KIAA0753, CTR9, CDC14B, TRIM23, HECW1, LCT, FRYL, WASHC2C, EPB41L4B, MORN4, APPL2, PDCL3P5, HTR7, SMARCA1, NBPF17P,
CTRL, MEPE, CMAS, ANAPC1P1, NME8, RP11-213G2.3, RASL11A, ZNF189, SUGT1P1, SYCP2, PCNX1, SLC36A4, CFAP44, ZSCAN5DP, PSG6, USP45, ACRBP, SLC46A3, NOP56P3, ZNF239, RHOBTB1, RP11-1113L8.2, HSD11B1, MCC, VPS8,
CCDC82, TMEM200A, ZNF449, RP1-140K8.2, MPDZ, ELOVL5, COG6, AC015688.3, PROSER1, CRYBA1, RP11-193H5.8, CTD-2535L24.2, TTC8, DPP10, THAP9, TPM3P7, ANKRD20A7P, LTN1, MYO9A, SLC19A2, ABHD13, SETDB2, VWA8, LIPM, BMS1P3,
AC000095.9, UBR3, ALDH3A2, CYP11A1, RP11-313I2.5, CLNS1AP1, ASXL3, PPM1E, RP11-12A20.4, TATDN2P3, KLHL4, GSTA3, GOLGA6L4, PNRC2P1, USPL1, F8, KLRC2, SATB2, FAM228A, ABHD5, LCN9, FSIP1, CTB-50E14.5, RAPGEF4, COL21A1,
CCKBR, CNTN6, STAR, TAB3, HMGCS1, PRKD1, SERAC1, ACSM4, AL078584.1, LILRA1, L1TD1, TOP1, VCF1, PTPN21, MGARP, LURAP1, GRIP1, SLC47A1, CHST3, CCDC69, RP11-321E2.5, BX072566.1, ATP10D, SCD, RP11-1277A3.2

Transcription factor: ARNTL (basic helix-loop-helix ARNT like 1)
